Transcription factor: ZNF117 (zinc finger protein 117)
Species: Homo sapiens
Database: ChEA3, ARCHS4 co-expression library
Content: the 300 genes whose expression follows the factor's most closely across public RNA-seq samples

Co-expressed genes (300):
ERV3-1, GPAM, AQP7, DGAT2, AOC3, EIF5A, FZD4, TIA1, ADIPOQ, GPD1, ACACB, PCMTD1, ZBTB37, SOX11, SNRPB, PLIN1, CHRDL1, RPAP2, LEP, FSIP2, INTU, ADRM1, BAZ2B, BTNL9, NREP,
WSB1, MIPOL1, CIDEC, PHB1, FABP4, NME2, ZNF91, ECM2, PRXL2A, PFN1, PALMD, ZNF431, SPTLC3, MRPL12, ITIH5, ODF2L, FRK, USP33, PRELID1, TTC3, PKM, ABCA9, LPL, PES1, SEMA3G,
FZD3, SORBS1, TIGD1, LRRC59, KPNA5, CEP170, PRKAR2B, CCDC14, SESTD1, ORC4, C1QBP, BRWD1, CD300LG, CFLAR, LMAN2, AURKAIP1, RPL8, ZSCAN30, ASTN2, PPP1R14B, FNBP1L, TBC1D8B, MLLT11, TUBA1A, ZNF292,
LVRN, CFAP69, ZNF445, IFRD2, CD36, CFL1, CIDEA, NUDC, LGALS12, NAIP, STX7, PCDHA4, RANGAP1, SOX4, SLC19A3, ZNF280D, ADAMTSL3, ZNF37BP, FAM228B, RBM5, MARCHF6, NKTR, H3-3A, GPR137C, TRARG1,
TRAPPC3L, ZNF506, MBD5, CCDC122, ADAM32, NOVA1, TUFM, KIAA1328, B4GALNT2, PRMT1, KIDINS220, HTN1, REV3L, NEDD4, ATP9B, IRAK1, MYDGF, CCDC86, RPS2P5, AKAP9, TMEM212, GRWD1, ALPK1, GYG2, DRAP1,
ZNF43, PHIP, VPS13B, PSMD2, BLOC1S6, ATAD3A, WDFY3, FGF13, TMED9, RAB1B, CYC1, ALYREF, GSTA4, SULT1B1, SRM, NACC1, KANSL1L, RBM42, PA2G4, FBXO15, TUT4, ARHGDIA, PRPF19, SFT2D2, N4BP2L2,
ABI2, RUFY3, SDF4, CCT3, ZKSCAN1, DDX54, EIF3G, ARID1B, CCT7, DCC, PPIB, EIF4G1, ZNF254, PPP1CA, EEF1D, RPN1, VDAC1, NOC2L, SZRD1, MRPS34, KMT2C, SHPRH, CHD9, EIF6, IPO4,
KCNV1, ZNF891, PGAM1, EFHC1, ARGLU1, ARL6IP4, AP2S1, CCDC144A, GET3, CLUH, U2AF2, SENP7, TNFRSF12A, LMNB2, PPIP5K2, ASB3, UBE2S, OGA, WDPCP, PTPA, TMEM45A, COPE, MYBBP1A, GIPC1, SURF4,
MAP1B, CCDC169, MDH2, HNRNPAB, ZDHHC15, SF3B4, PTGES2, TK1, PSME3, CLN5, DDX17, N4BP2, AHCY, ZDHHC17, FKBP4, EIF3B, THRSP, MRPL37, CHCHD2, PSMC3, CENPB, ZNF608, TEX9, CCDC90B, GHR,
EDF1, AUTS2, TRIM28, GADD45GIP1, ZNF519, MMD, COBLL1, ZC2HC1A, TRMT112, PSMD3, SEC61A1, SYNE2, TUBB4B, HOOK3, GABRE, PCDHB2, ZNF518A, APRT, PSMD8, PHB2, RAD23A, RPS5, AGO3, NPM3, PBX1,
DPY19L3, FSD1L, POLD2, ZNF83, MAP2, SENP6, SLC52A2, UBE2M, SSBP2, STOML2, PLIN4, DVL1, RNF126, ZNF708, DDT, PGAP1, TET2, ATP1A1, STIP1, CEP162, ZNF587, SLC27A4, CYSLTR1, SZT2, ADGRL3,
RPL29, RPL18, HSPBP1, ANKRD36, SANBR, CDH2, UBN2, CXADR, TNS1, MRAP, BOD1L1, BLTP1, RUVBL2, NXNL2, BOP1, ABCA1, PSMA7, RER1, TMEM170B, TBC1D32, NELFB, HERC2P9, PLEKHA5, JTB, LRRK2
